histone H3K14 deacetylase activity, NAD-dependent
Bos taurus, Gene Ontology annotations

Catalysis of the reaction: histone H3 N6-acetyl-L-lysine (position 14) + NAD+ + H2O = histone H3 L-lysine (position 14) + 2''-O-acetyl-ADP-D-ribose + nicotinamide. This reaction transfers an acetyl group attached to a lysine residue in H3K14 to NAD, producing nicotinamide.

Identifier: GO:0032041
Synonyms: NAD-dependent histone deacetylase activity (H3-K14 specific); NAD-dependent histone H3-K14 deacetylase activity; NAD-dependent histone H3K14 deacetylase activity
Parent terms: is a histone deacetylase activity, NAD-dependent; is a histone H3K deacetylase activity
Aspect: molecular function
Evidence codes: IBA biological aspect of ancestor; IEA electronic annotation

Genes annotated directly (1):
- SIRT1 (sirtuin 1): enables, IBA; IEA
